# TIM22 mitochondrial import inner membrane insertion complex

Organism: Homo sapiens
Source: Gene Ontology annotations
Aspect: cellular component
Evidence codes: IBA biological aspect of ancestor; IDA direct assay; IEA electronic annotation; IPI physical interaction

A multi-subunit complex embedded in the mitochondrial inner membrane that mediates the inner membrane insertion of multi-transmembrane spanning proteins that contain internal targeting elements. In yeast cells, TIM22 is a 300-kDa complex, consisting of four membrane integral subunits, Tim22, Tim54, Tim18 and Sdh3, and a peripheral chaperone complex consisting of the small TIM proteins, Tim9-Tim10-Tim12.

Genes annotated directly (6):
- AGK (acylglycerol kinase): part of, IDA PMID:28712724; IDA PMID:28712726; IPI PMID:32901109; IBA
- TIMM10B (translocase of inner mitochondrial membrane 10B): part of, IDA PMID:28712724; IPI PMID:32901109
- TIMM22 (translocase of inner mitochondrial membrane 22): part of, IDA PMID:27718247; IDA PMID:28712724; IDA PMID:28712726; IPI PMID:32901109; 2 more
- TIMM9 (translocase of inner mitochondrial membrane 9): part of, IPI PMID:32901109
- TIMM10 (translocase of inner mitochondrial membrane 10): part of, IPI PMID:32901109; IBA
- TIMM29 (translocase of inner mitochondrial membrane 29): part of, IDA PMID:27554484; IDA PMID:27718247; IDA PMID:28712724; IDA PMID:28712726; 3 more

Identifier: GO:0042721
Synonyms: mitochondrial inner membrane protein insertion complex; Tim22 complex
Parent terms: is a inner mitochondrial membrane protein complex
